positive regulation of maintenance of mitotic sister chromatid cohesion
Rattus norvegicus, Gene Ontology annotations

Any process that increases the extent to which the association between sister chromatids of a replicated chromosome is maintained during a mitotic cell cycle.

Identifier: GO:0034184
Parent terms: is a positive regulation of maintenance of sister chromatid cohesion; is a regulation of maintenance of mitotic sister chromatid cohesion
Regulates: positively regulates maintenance of mitotic sister chromatid cohesion
Child terms with annotated genes: positive regulation of maintenance of mitotic sister chromatid cohesion, centromeric (1)
Aspect: biological process
Evidence codes: IEA electronic annotation; ISO sequence orthology; ISS sequence or structural similarity

Genes annotated directly (5):
- Macroh2a1 (macroH2A.1 histone): involved in, IEA; ISO
- Nsmce2 (NSE2 SUMO ligase component of SMC5/6 complex): involved in, ISS; ISO
- Slf1 (SMC5/6 complex localization factor 1): involved in, ISO
- Slf2 (SMC5/6 complex localization factor 2): involved in, IEA; ISO
- Smc5 (structural maintenance of chromosomes 5): involved in, ISO

Further genes annotated to more specific terms (1):
Bub1
